PMC7892974-Table 10.XLSX-Up Methaylation F-AF Vs L-AF-Unnamed 7
Homo sapiens, Enrichr library Rummagene signatures

Study: PMC7892974
Set type: gene sets mined from supplementary tables of open-access papers
Resource: https://rummagene.com/

Labelled up (49):
- PTPN12 (protein tyrosine phosphatase non-receptor type 12)
- HACD1 (3-hydroxyacyl-CoA dehydratase 1)
- ANO5 (anoctamin 5)
- TEX2 (testis expressed 2)
- ITIH5 (inter-alpha-trypsin inhibitor heavy chain 5)
- RNF152 (ring finger protein 152)
- CDC42BPA (CDC42 binding protein kinase alpha)
- CNTFR (ciliary neurotrophic factor receptor)
- SMOC1 (SPARC related modular calcium binding 1)
- RFTN1 (raftlin, lipid raft linker 1)
- GPC4 (glypican 4)
- DNASE1L3 (deoxyribonuclease 1L3)
- FASN (fatty acid synthase)
- NUAK2 (NUAK family kinase 2)
- ADGRL3 (adhesion G protein-coupled receptor L3)
- SEMA6D (semaphorin 6D)
- PDE9A (phosphodiesterase 9A)
- MGAM (maltase-glucoamylase)
- NPR3 (natriuretic peptide receptor 3)
- ATP8A1 (ATPase phospholipid transporting 8A1)
- SDC3 (syndecan 3)
- PDE8B (phosphodiesterase 8B)
- HECW2 (HECT, C2 and WW domain containing E3 ubiquitin protein ligase 2)
- SLC23A2 (solute carrier family 23 member 2)
- PTPRB (protein tyrosine phosphatase receptor type B)
- SNTA1 (syntrophin alpha 1)
- ILDR2 (immunoglobulin like domain containing receptor 2)
- ACSL1 (acyl-CoA synthetase long chain family member 1)
- MYO1C (myosin IC)
- PALM2AKAP2 (PALM2 and AKAP2 fusion)
- ANK3 (ankyrin 3)
- STON2 (stonin 2)
- MMRN2 (multimerin 2)
- STXBP4 (syntaxin binding protein 4)
- LRRC8A (leucine rich repeat containing 8 VRAC subunit A)
- SLC1A6 (solute carrier family 1 member 6)
- SMAD7 (SMAD family member 7)
- SULF1 (sulfatase 1)
- EPB41L1 (erythrocyte membrane protein band 4.1 like 1)
- DOCK4 (dedicator of cytokinesis 4)
- AKT3 (AKT serine/threonine kinase 3)
- SLC8A3 (solute carrier family 8 member A3)
- SGTB (small glutamine rich tetratricopeptide repeat co-chaperone beta)
- GRIK1 (glutamate ionotropic receptor kainate type subunit 1)
- NFASC (neurofascin)
- ATF2 (activating transcription factor 2)
- COL4A2 (collagen type IV alpha 2 chain)
- CMIP (c-Maf inducing protein)
- EML4 (EMAP like 4)
